GO term: protein kinase inhibitor activity
Species: Candida dubliniensis CD36
Database: Gene Ontology annotations
Description: Binds to and stops, prevents or reduces the activity of a protein kinase.
Identifier: GO:0004860
Parent terms: is a kinase inhibitor activity; is a protein kinase regulator activity
Aspect: molecular function
Evidence codes: IEA electronic annotation

Genes annotated directly (1):
- CD36_44990 (uncharacterized protein): enables, IEA
